Therapeutic Target Database, literature-reported target

Drugs by highest clinical status
Investigative: E-64 (inhibitor)

Function: Cysteine protease that plays an essential role in host liquefactionto facilitate horizontal transmission of the virus. May participate in the degradation of foreign protein expressed by the baculovirus system.
EC number: EC 3.4.22.50
Class: Peptidase
Synonyms: Viral cathepsin; VCATH; V-cath; CP of Cydia pomonella granulosis virus
Gene: Viru VCATH
Target: Virus Cysteine proteinase (Viru VCATH)
